# Neural_tube

Organism: Homo sapiens
Source: Enrichr library Jensen TISSUES
Set type: genes or proteins expressed in a tissue or cell type
Resource: http://tissues.jensenlab.org/

Genes (119):
SHH, MYOD1, ZIC1, VANGL2, HOXB1, ITPK1, DBX2, CHRD, BMP4, CDH2, MAB21L1, TCF15, HOXB4, GRHL3, MTHFD1L, RAB23, SLIT1, EGR2, SLC19A1, NKX2-2, ZIC2, SNAI2, FOXD3, FUZ, NOG,
HOXC8, ACHE, DBX1, CRABP1, NEO1, SOX1, EN1, CELSR1, NES, MYF5, CHL1, HOXA2, ROBO1, SHMT1, LEFTY1, CECR2, LMX1B, SIM1, NRCAM, GLI2, MTHFR, PRICKLE1, MTR, PHOX2B, GLI3,
HOXB9, NEUROG2, GLI1, HOXA3, FKBP8, ROBO3, IFT46, ASCL1, SELENOH, CDH17, PAX3, CTNNB1, OTX2, PTCH1, HOXB5, SATB2, LHX3, NOTCH1, NTN1, WNT3A, LEFTY2, FOXA2, FZD10, ROBO2, MSX1,
IFT22, MSX2, BHMT2, FOLR2, HOXD4, VANGL1, PDGFRA, CBS, GBX2, TBC1D30, FGF8, TULP3, CITED2, PAX1, WNT1, MTRR, HOXB3, AFP, TBX6, PAX2, MTHFD1, CDH7, OLIG2, CNTN2, ISL1,
EN2, SLIT3, ZIC3, PAX6, SCRIB, FOLR1, LMX1A, PAX7, NKX6-2, OLIG1, ZC3H6, NEUROG1, HOXB2, FOXG1, SOX10, NKX6-1, ZIC5, SEC24B, SHROOM3
